# natural killer cell differentiation (GO:0001779)

Organism: Mus musculus
Source: miEAA, GO Annotations indirect mature

microRNAs (78):
- mmu-miR-124-3p
- mmu-miR-129-5p
- mmu-miR-135a-2-3p
- mmu-miR-149-5p
- mmu-miR-181a-5p
- mmu-miR-182-5p
- mmu-miR-188-5p
- mmu-miR-1896
- mmu-miR-1897-5p
- mmu-miR-1929-5p
- mmu-miR-1930-5p
- mmu-miR-1b-5p
- mmu-miR-204-5p
- mmu-miR-206-3p
- mmu-miR-211-5p
- mmu-miR-297a-5p
- mmu-miR-297b-3p
- mmu-miR-297b-5p
- mmu-miR-297c-5p
- mmu-miR-3064-5p
- mmu-miR-3065-5p
- mmu-miR-3067-5p
- mmu-miR-3085-3p
- mmu-miR-31-5p
- mmu-miR-3103-3p
- mmu-miR-324-3p
- mmu-miR-329-3p
- mmu-miR-340-5p
- mmu-miR-343
- mmu-miR-344d-3p
- mmu-miR-344e-3p
- mmu-miR-344f-3p
- mmu-miR-3473c
- mmu-miR-3473d
- mmu-miR-34b-3p
- mmu-miR-34b-5p
- mmu-miR-3572-3p
- mmu-miR-362-3p
- mmu-miR-362-5p
- mmu-miR-410-3p
- mmu-miR-425-5p
- mmu-miR-466a-3p
- mmu-miR-466b-3p
- mmu-miR-466c-3p
- mmu-miR-466d-3p
- mmu-miR-466e-3p
- mmu-miR-466f-3p
- mmu-miR-466i-3p
- mmu-miR-466l-3p
- mmu-miR-466m-3p
- mmu-miR-466o-3p
- mmu-miR-466p-3p
- mmu-miR-466q
- mmu-miR-467f
- mmu-miR-467g
- mmu-miR-5098
- mmu-miR-5119
- mmu-miR-669c-3p
- mmu-miR-669f-3p
- mmu-miR-669h-3p
- mmu-miR-669k-3p
- mmu-miR-671-3p
- mmu-miR-674-5p
- mmu-miR-675-3p
- mmu-miR-692
- mmu-miR-6927-3p
- mmu-miR-6945-3p
- mmu-miR-6951-5p
- mmu-miR-7013-3p
- mmu-miR-7026-5p
- mmu-miR-7035-3p
- mmu-miR-7042-3p
- mmu-miR-7217-5p
- mmu-miR-7233-3p
- mmu-miR-760-3p
- mmu-miR-7648-5p
- mmu-miR-7b-5p
- mmu-miR-96-5p
